Relations of Homo sapiens SMARCC1 in MSigDB transcription factor motif sets, through Pathway Commons

SMARCC1 has its expression controlled by HNF1A; LEF1; MAZ; SPZ1.